PRRC2C (Homo sapiens): relations recorded in curated interaction databases

PRRC2C interacts with AATF (BioGRID) [PMID 31363146]; ACE2 (BioGRID) [PMID 36057605]; AHCY (BioGRID) [PMID 35831314]; AHNAK (BioGRID) [PMID 35831314]; ALG13 (BioGRID) [PMID 29395067]; ANKRD17 (BioGRID) [PMID 29395067]; ATG13 (BioGRID) [PMID 35271311]; ATG16L1 (BioGRID) [PMID 30196744]; ATG4B (BioGRID) [PMID 35271311]; ATOH1 (BioGRID) [PMID 27542412]; ATP5F1B (BioGRID) [PMID 35831314]; AURKA (BioGRID) [PMID 23443559]; AURKB (BioGRID) [PMID 23443559]; BAG2 (BioGRID) [PMID 33961781]; BAG5 (BioGRID) [PMID 32850835]; BAP1 (BioGRID) [PMID 35446349]; BCAR1 (IntAct) [PMID 28007913]; BMI1 (IntAct/BioGRID) [PMID 34316702]; BRD7 (BioGRID) [PMID 30940648]; CACYBP (BioGRID) [PMID 35831314]; CANX (IntAct/BioGRID) [PMID 29568061]; CAPN1 (BioGRID) [PMID 33961781]; CAPRIN1 (BioGRID) [PMID 29395067]; CAPZB (BioGRID) [PMID 35271311]; CCNF (BioGRID) [PMID 33729478, 36114006].
PRRC2C interacts with CCT5 (BioGRID) [PMID 35831314]; CD74 (IntAct/BioGRID) [PMID 30833792]; CDK9 (BioGRID) [PMID 26209609]; CELF1 (BioGRID) [PMID 29395067]; CEP135 (IntAct) [PMID 35709258]; CEP57 (BioGRID) [PMID 23443559]; CEP63 (IntAct) [PMID 35709258]; CEP76 (BioGRID) [PMID 23443559]; CFTR (IntAct/BioGRID) [PMID 26618866, 36012204]; CHCHD10 (IntAct/BioGRID) [PMID 28514442]; CHCHD2 (BioGRID) [PMID 33961781]; CHD3 (BioGRID) [PMID 28977666]; CHD4 (BioGRID) [PMID 28977666]; CIT (BioGRID) [PMID 31586073]; CLEC16A (BioGRID) [PMID 36538041]; CNBP (BioGRID) [PMID 35831314]; CNOT2 (BioGRID) [PMID 29395067]; CNOT9 (BioGRID) [PMID 29395067]; COLGALT1 (BioGRID) [PMID 35831314]; CPEB1 (IntAct/BioGRID) [PMID 35140242]; CPEB4 (BioGRID) [PMID 29395067]; CSDE1 (BioGRID) [PMID 29395067]; CSNK2A1 (BioGRID) [PMID 35271311]; CSNK2A2 (IntAct/BioGRID) [PMID 23455922, 32707033, 35271311]; CUL4B (BioGRID) [PMID 35831314].
PRRC2C interacts with CYLD (BioGRID) [PMID 27591049, 31762063]; DARS1 (BioGRID) [PMID 35831314]; DAZL (BioGRID) [PMID 29395067]; DDRGK1 (BioGRID) [PMID 32807901]; DDX21 (BioGRID) [PMID 35271311]; DDX3X (BioGRID) [PMID 29395067]; DDX6 (BioGRID) [PMID 35271311]; DDX60 (IntAct/BioGRID) [PMID 30833792]; DRG1 (BioGRID) [PMID 35271311]; EEF1A1 (BioGRID) [PMID 35831314]; EFTUD2 (BioGRID) [PMID 28515276]; EIF3G (BioGRID) [PMID 35271311]; EIF4A1 (BioGRID) [PMID 29395067]; EIF4A2 (BioGRID) [PMID 29395067]; EIF4ENIF1 (BioGRID) [PMID 29395067]; ELAVL1 (BioGRID) [PMID 19322201]; EMC8 (BioGRID) [PMID 35271311]; EMC9 (BioGRID) [PMID 35271311]; ENY2 (BioGRID) [PMID 35271311]; ERLEC1 (BioGRID) [PMID 33961781]; ESR2 (IntAct) [PMID 21182203]; EZH2 (BioGRID) [PMID 27634302]; FAM120C (BioGRID) [PMID 29395067]; FBL (BioGRID) [PMID 26186194, 34079125]; FHL2 (BioGRID) [PMID 33961781].
PRRC2C interacts with FKBP5 (BioGRID) [PMID 35831314]; FLNB (BioGRID) [PMID 35831314]; FMR1 (IntAct/BioGRID) [PMID 26949739, 29395067, 32525608]; FOXK2 (BioGRID) [PMID 25609649]; FUBP3 (BioGRID) [PMID 29395067]; FXR1 (BioGRID) [PMID 29395067]; FXR2 (BioGRID) [PMID 29395067]; FZR1 (BioGRID) [PMID 33306668]; G3BP1 (BioGRID) [PMID 26777405, 29395067]; G3BP2 (BioGRID) [PMID 35271311]; G6PD (BioGRID) [PMID 35831314]; GABARAPL1 (IntAct) [PMID 20562859]; GAPDH (BioGRID) [PMID 35831314]; GBF1 (BioGRID) [PMID 31519766]; GSK3B (IntAct/BioGRID) [PMID 29568061]; GSTM3 (BioGRID) [PMID 35831314]; H3-4 (IntAct/BioGRID) [PMID 30021884]; HARS1 (BioGRID) [PMID 35831314]; HAUS2 (BioGRID) [PMID 23443559]; HCFC1 (BioGRID) [PMID 35831314]; HDAC2 (BioGRID) [PMID 30737378]; HELZ (BioGRID) [PMID 29395067]; HINFP (BioGRID) [PMID 17577209]; HMGN3 (IntAct/BioGRID) [PMID 30021884]; HNRNPA3 (BioGRID) [PMID 35831314].
PRRC2C interacts with HNRNPDL (BioGRID) [PMID 35831314]; HSP90AB1 (BioGRID) [PMID 35831314]; HSPA1A (BioGRID) [PMID 33961781]; HSPA1B (BioGRID) [PMID 33961781]; HSPA2 (BioGRID) [PMID 33961781]; HSPA7 (BioGRID) [PMID 33961781]; HSPA8 (IntAct/BioGRID) [PMID 29568061, 35831314]; HSPA9 (BioGRID) [PMID 35831314]; HSPB1 (BioGRID) [PMID 35831314]; HSPD1 (BioGRID) [PMID 35831314]; IARS1 (BioGRID) [PMID 35831314]; IGF2BP1 (BioGRID) [PMID 29395067]; IGF2BP2 (BioGRID) [PMID 29395067]; ILF3 (BioGRID) [PMID 35271311]; ISG15 (BioGRID) [PMID 33024031]; ITGA4 (BioGRID) [PMID 22623428]; JPH4 (IntAct/BioGRID) [PMID 28514442]; KCNK3 (IntAct) [PMID 36012204]; KIF14 (BioGRID) [PMID 31586073]; KLC1 (BioGRID) [PMID 35831314]; KLF15 (IntAct/BioGRID) [PMID 35140242]; KLF16 (IntAct/BioGRID) [PMID 35140242]; KLF8 (IntAct/BioGRID) [PMID 35140242]; LARP4B (BioGRID) [PMID 29395067]; LARS1 (BioGRID) [PMID 35831314].
PRRC2C interacts with LCOR (IntAct/BioGRID) [PMID 26496610]; LGALS3BP (BioGRID) [PMID 23443559]; LGR4 (BioGRID) [PMID 24639526]; LIN28A (IntAct) [PMID 34816099]; LRRC31 (BioGRID) [PMID 33005030]; LRRC59 (BioGRID) [PMID 32788342]; LRRK2 (IntAct/BioGRID) [PMID 31046837]; LSM14A (BioGRID) [PMID 29395067]; MAB21L2 (IntAct/BioGRID) [PMID 30833792]; MAGEL2 (BioGRID) [PMID 34265304]; MAP1LC3B (BioGRID) [PMID 33545068]; MAPK7 (BioGRID) [PMID 35271311]; MAPKAPK2 (BioGRID) [PMID 33961781]; MAPRE1 (BioGRID) [PMID 35271311]; MAPT (IntAct) [PMID 26269332]; MDM2 (IntAct) [PMID 20195357]; MEX3B (BioGRID) [PMID 29395067]; MKRN2 (BioGRID) [PMID 29395067]; MOV10 (BioGRID) [PMID 29395067]; MYC (BioGRID) [PMID 35013218]; MYCN (BioGRID) [PMID 35013218]; NAA40 (BioGRID) [PMID 33916271]; NCAPH (BioGRID) [PMID 35271311]; NCBP3 (IntAct) [PMID 32960270]; NDN (IntAct/BioGRID) [PMID 32529326].
PRRC2C interacts with NFX1 (BioGRID) [PMID 31059266]; NPM1 (BioGRID) [PMID 35271311, 35831314]; NR3C1 (IntAct) [PMID 20195357]; NTRK1 (BioGRID) [PMID 25921289]; NUP35 (BioGRID) [PMID 32344865]; NUP43 (BioGRID) [PMID 26912792]; OTUD4 (BioGRID) [PMID 29395067]; PABPC1 (BioGRID) [PMID 29395067]; PAK2 (BioGRID) [PMID 35831314]; PCBD1 (IntAct) [PMID 20195357]; PDZD8 (BioGRID) [PMID 35271311]; PHB1 (BioGRID) [PMID 27025967]; PHLPP1 (BioGRID) [PMID 33397691]; PLEKHA4 (BioGRID) [PMID 31091453]; PLS3 (BioGRID) [PMID 35831314]; PPFIBP1 (IntAct/BioGRID) [PMID 30021884]; PPT1 (BioGRID) [PMID 26217791]; PRKN (BioGRID) [PMID 24244333, 35987950]; PRMT1 (BioGRID) [PMID 34728620]; PRMT8 (BioGRID) [PMID 26186194]; PRRC2A (BioGRID) [PMID 29395067]; PSPC1 (BioGRID) [PMID 35271311]; PUM1 (BioGRID) [PMID 29395067]; QPRT (IntAct/BioGRID) [PMID 26186194, 28514442, 33961781]; R3HDM2 (BioGRID) [PMID 29395067].
PRRC2C interacts with RAB1A (BioGRID) [PMID 35831314]; RABGGTB (IntAct/BioGRID) [PMID 26186194, 28514442]; RACK1 (BioGRID) [PMID 35271311]; RAD18 (BioGRID) [PMID 31076518]; RAF1 (BioGRID) [PMID 36244648]; RARA (BioGRID) [PMID 35271311, 35831314]; RB1CC1 (BioGRID) [PMID 34226595]; RBM39 (BioGRID) [PMID 28302793]; RBM42 (BioGRID) [PMID 35271311]; RBM47 (BioGRID) [PMID 29395067]; RBM8A (BioGRID) [PMID 35271311]; RBMS1 (BioGRID) [PMID 29395067]; RC3H1 (BioGRID) [PMID 30209976]; RC3H2 (BioGRID) [PMID 30209976]; RECQL4 (BioGRID) [PMID 29229926]; RMND5A (BioGRID) [PMID 29911972]; RNF113A (BioGRID) [PMID 35819319]; RNF214 (BioGRID) [PMID 29395067]; RPL10 (IntAct/BioGRID) [PMID 26496610]; RPL11 (BioGRID) [PMID 35271311]; RPL5 (BioGRID) [PMID 35271311]; RPS11 (BioGRID) [PMID 35271311]; RPS16 (BioGRID) [PMID 35271311]; RPS20 (BioGRID) [PMID 34079125]; RPS8 (BioGRID) [PMID 33961781].
PRRC2C interacts with RPSA2 (BioGRID) [PMID 33961781]; RYBP (IntAct) [PMID 34316702]; SEM1 (IntAct/BioGRID) [PMID 24811749]; SERBP1 (BioGRID) [PMID 34079125]; SF3B2 (BioGRID) [PMID 35831314]; SFN (IntAct/BioGRID) [PMID 36931259]; SFPQ (IntAct/BioGRID) [PMID 28514442]; SIRT7 (BioGRID) [PMID 22586326]; SMAP2 (BioGRID) [PMID 29395067]; SMG6 (BioGRID) [PMID 29395067]; SNRNP70 (IntAct/BioGRID) [PMID 28514442, 29802200]; SNRPA (BioGRID) [PMID 35831314]; SOX5 (IntAct/BioGRID) [PMID 35140242]; SOX6 (IntAct/BioGRID) [PMID 35140242]; SRP19 (BioGRID) [PMID 35271311]; SRP68 (BioGRID) [PMID 35271311]; SRP72 (BioGRID) [PMID 35271311]; SRP9 (BioGRID) [PMID 35271311]; SRPK2 (BioGRID) [PMID 26167880]; SRSF1 (BioGRID) [PMID 33961781]; SSB (BioGRID) [PMID 35831314]; STAU1 (BioGRID) [PMID 36232890]; STRAP (BioGRID) [PMID 35831314]; SYNCRIP (BioGRID) [PMID 29395067]; TARDBP (BioGRID) [PMID 20020773].
PRRC2C interacts with TAX1BP1 (BioGRID) [PMID 33545068]; TBK1 (BioGRID) [PMID 37506885]; TCP1 (BioGRID) [PMID 35831314]; TDRD3 (BioGRID) [PMID 29395067]; THOP1 (BioGRID) [PMID 35831314]; TLN1 (BioGRID) [PMID 35831314]; TOP2A (BioGRID) [PMID 35271311]; TP53 (BioGRID) [PMID 23443559]; TPR (BioGRID) [PMID 35831314]; TRIM25 (BioGRID) [PMID 29117863, 35831314]; TRIM56 (BioGRID) [PMID 29395067]; TRIM67 (BioGRID) [PMID 36215168]; TRPC4AP (IntAct/BioGRID) [PMID 28514442]; TXN (BioGRID) [PMID 35831314]; TXNDC5 (BioGRID) [PMID 35831314]; UBA1 (BioGRID) [PMID 35831314]; UBAP2L (BioGRID) [PMID 29395067]; UNK (BioGRID) [PMID 29395067]; USP11 (BioGRID) [PMID 36490346]; VCAM1 (IntAct) [PMID 22623428]; VIRMA (BioGRID) [PMID 29507755]; WARS1 (BioGRID) [PMID 35831314]; WDR5 (BioGRID) [PMID 35831314]; WDR77 (BioGRID) [PMID 28977470]; WWP2 (BioGRID) [PMID 31048545].
PRRC2C interacts with YTHDF1 (BioGRID) [PMID 29395067]; YTHDF2 (BioGRID) [PMID 29395067]; YTHDF3 (BioGRID) [PMID 29395067]; YWHAG (IntAct/BioGRID) [PMID 36931259]; YWHAH (IntAct/BioGRID) [PMID 36931259]; ZBTB18 (IntAct) [PMID 35800763]; ZC3H18 (BioGRID) [PMID 29298432]; ZC3H7A (BioGRID) [PMID 29395067, 30995489]; ZC3HAV1 (BioGRID) [PMID 29395067]; ZFP36 (BioGRID) [PMID 29395067]; ZFP41 (BioGRID) [PMID 26186194]; ZNF24 (BioGRID) [PMID 33961781]; ZRANB1 (BioGRID) [PMID 35944360].